SLITRK3 (Homo sapiens): relations recorded in curated interaction databases

SLITRK3 interacts with ACVR2A (BioGRID) [PMID 33961781]; ATE1 (BioGRID) [PMID 33961781]; CNPY3 (BioGRID) [PMID 33961781]; EGFR (IntAct/BioGRID) [PMID 28065597, 35384245]; ERBB2 (BioGRID) [PMID 33961781]; H1-2 (IntAct/BioGRID) [PMID 30021884]; H2BC9 (IntAct/BioGRID) [PMID 30021884]; H3-7 (BioGRID) [PMID 30021884]; H3C13 (IntAct) [PMID 30021884]; H3C14 (IntAct) [PMID 30021884]; H3C15 (IntAct) [PMID 30021884]; HNRNPL (BioGRID) [PMID 28611215]; KCNE3 (BioGRID) [PMID 33961781]; KCNT2 (BioGRID) [PMID 33961781]; KDM5B (BioGRID) [PMID 19336002]; NRAS (BioGRID) [PMID 30639242]; PCDHGA7 (BioGRID) [PMID 33961781]; RAC3 (BioGRID) [PMID 31871319]; RHBDF2 (BioGRID) [PMID 33961781]; TCAF2 (BioGRID) [PMID 33961781]; TRIM54 (IntAct/BioGRID) [PMID 31391242]; VAMP4 (BioGRID) [PMID 33961781]; WFS1 (IntAct) [PMID 32814053].